cellular response to acetate
Candida albicans SC5314, Gene Ontology annotations

Any process that results in a change in state or activity of a cell (in terms of movement, secretion, enzyme production, gene expression, etc.) as a result of an acetate stimulus.

Identifier: GO:0071311
Parent terms: is a response to acetate; is a cellular response to oxygen-containing compound
Aspect: biological process
Evidence codes: IMP mutant phenotype

Genes annotated directly (2):
- MNL1 (Mnl1p): acts upstream of or within, IMP PMID:18653474
- WAR1 (War1p): acts upstream of or within, IMP PMID:16544288
